Organism: Homo sapiens
Source: DSigDB
Evidence: text mining of abstracts

Genes named with it (2):
- HSPA4 (heat shock protein family A (Hsp70) member 4): PMID 22047770, 20618337, 24556685, 23860250, 22869587, 22543587
- STAT3 (signal transducer and activator of transcription 3): PMID 21821695, 21821695, 22696450, 21219297, 21154128

Compound: Tanespimycin
